GO term: HIR complex
Species: Canis lupus familiaris
Database: Gene Ontology annotations
Description: A protein complex proposed to be involved in replication-independent nucleosome assembly, by promoting histone deposition onto DNA. For example, in Saccharomyces, the complex contains Hir1p, Hir2p, Hir3p, and Hpc2p.
Identifier: GO:0000417
Synonyms: HIRA complex
Parent terms: is a protein-containing complex
Aspect: cellular component
Evidence codes: IEA electronic annotation

Genes annotated directly: part of, IEA (4):
CABIN1, HIRA, UBN1, UBN2
